Structure: thoracic duct
Species: Danio rerio
Database: Alliance of Genome Resources curated wild-type expression
Description: The thoracic duct is the first perfused lymphatic, located between the dorsal aorta and posterior cardinal vein.
Identifier: ZFA:0005110
Parent terms: is a anatomical entity; is a axial lymph vessel
Aspect: zebrafish anatomy

Genes expressed here (8):
- lyve1b (lymphatic vessel endothelial hyaluronic receptor 1b): (Larval:Day 5, RNA in situ) PMID:28785085; (Larval:Protruding-mouth, RNA in situ) PMID:20549745; 4 more
- mcamb (melanoma cell adhesion molecule b): (Larval:Day 5, RNA in situ) PMID:28785085
- mmp2 (matrix metallopeptidase 2): (Larval:Protruding-mouth, RNA in situ) PMID:22490679
- nr2f2 (nuclear receptor subfamily 2, group F, member 2): (Larval:Day 6, RNA in situ) PMID:21641336
- nrp2a (neuropilin 2a): (Larval:Day 5, RNA in situ) PMID:16732279
- prox1a (prospero homeobox 1a): (Larval:Day 5, RNA in situ) PMID:16732279; (Hatching:Long-pec, RNA in situ) PMID:28785085; 6 more
- prox3 (prospero homeobox 3): (Larval:Protruding-mouth, RNA in situ) PMID:28785085; (Larval:Protruding-mouth, RNA in situ) PMID:20976189; 2 more
- stab1 (stabilin 1): (Larval:Day 4, RNA in situ) PMID:19287381
